ALG1 (Homo sapiens): relations recorded in MSigDB transcription factor motif sets

ALG1 has its expression controlled by ARNT; MYC; SREBF1.